Fallot tetralogy
Homo sapiens, Enrichr library Rare Diseases GeneRIF Gene Lists

Set type: genes associated with a disease
Resource: https://www.ncbi.nlm.nih.gov/gene/about-generif

Genes (95):
ACE ALDH1A2 ALDH2 APOE ATP2A2 BDNF CALCA CDKN2A CITED2 COL1A1 CRKL CRP CTF1 CXCL8 CYBA DAND5 DNMT1 DNMT3B ECE1 F2 F5 FBN1 FLT1 FLT4 FOXC1
FOXC2 GATA4 GATA5 GATA6 GDF1 GJA1 GJA5 HAND1 HAND2 HEY2 HIRA HSPA1A HSPB1 ICAM1 IL10 IL6 ISL1 JAG1 JARID2 KCNH2 LPP MBD2 MIR138-1 MIR138-2 MIR940
MMP3 MMP9 MTHFD1 MTHFR MYH6 NKX2-5 NKX2-6 NODAL NOTCH1 NPPB NRP1 NTRK3 PGF PITX2 PLN PLXNA2 POPDC1 PPARGC1A PPP1CB PQBP1 PRKAA1 PTPN11 ROBO1 ROCK1 RXRA
SCN5A SLC19A1 SLN SNAI2 SNX8 STRA6 TBX1 TBX20 TBX5 TFAP2A TFAP2B TGFB1 TGFBR2 TNF TNNT2 VANGL2 VCAM1 VEGFA ZFPM2 ZIC3
